Deafness, Sensorineural, Autosomal-Mitochondrial Type
Homo sapiens, DisGeNET, curated associations

UMLS: C1857332
Class: Disease or Syndrome

Associated genes (8):
- NR4A2 (nuclear receptor subfamily 4 group A member 2): score 0.50; CTD, ORPHANET; 1 papers
- MT-TS1 (mitochondrially encoded tRNA serine 1 (UCN)): score 0.50; CTD, ORPHANET; 1 papers
- MT-CO1 (mitochondrially encoded cytochrome c oxidase I): score 0.30; CTD; 0 papers
- MT-ND4 (mitochondrially encoded NADH dehydrogenase 4): score 0.30; ORPHANET; 1 papers
- MT-TH (mitochondrially encoded tRNA histidine): score 0.30; ORPHANET; 1 papers
- POU3F4 (POU class 3 homeobox 4): score 0.30; ORPHANET; 1 papers
- TFB1M (transcription factor B1, mitochondrial): score 0.30; ORPHANET; 1 papers
- TRMU (tRNA mitochondrial 2-thiouridylase): score 0.30; ORPHANET; 1 papers
